# dense core granule priming

Organism: Drosophila melanogaster
Source: Gene Ontology annotations
Aspect: biological process
Evidence codes: IBA biological aspect of ancestor

A process that converts unprimed dense core granules (DCVs) to a pool of primed vesicles that are capable of fusing with the plasma membrane (fusion-competent) and thereby releasing their contents. Priming typically occurs after docking.

Genes annotated directly (1):
- unc-13 (unc-13): involved in, IBA

Identifier: GO:0061789
Synonyms: dense core vesicle priming; large dense-core vesicle priming; LDCV priming
Parent terms: is a protein-containing complex assembly; is a exocytic process; part of dense core granule exocytosis
